Compound: LIDOFLAZINE
Species: Homo sapiens
Database: Probes & Drugs

Targets (37):
- ADORA3 (adenosine A3 receptor): biochemical pActivity 4.85
- ADRA1A (adrenoceptor alpha 1A): cellular pActivity 5.8
- ADRA2A (adrenoceptor alpha 2A): cellular pActivity 5.18
- ADRA2B (adrenoceptor alpha 2B): biochemical pActivity 6.12
- ADRA2C (adrenoceptor alpha 2C): biochemical pActivity 6.16
- ADRB1 (adrenoceptor beta 1): biochemical pActivity 4.77
- AGTR1 (angiotensin II receptor type 1): biochemical pActivity 4.57
- AMPC: biochemical pActivity 5.05
- CACNA1C (calcium voltage-gated channel subunit alpha1 C): biochemical pActivity 6.62
- CHRM3 (cholinergic receptor muscarinic 3): biochemical pActivity 4.89
- CYP1A2 (cytochrome P450 family 1 subfamily A member 2): biochemical pActivity 4.8
- CYP2C9 (cytochrome P450 family 2 subfamily C member 9): biochemical pActivity 4.8
- CYP2D6 (cytochrome P450 family 2 subfamily D member 6 (gene/pseudogene)): biochemical pActivity 5.3
- CYP3A4 (cytochrome P450 family 3 subfamily A member 4): biochemical pActivity 5.0
- DRD2 (dopamine receptor D2): biochemical pActivity 5.82
- DRD3 (dopamine receptor D3): biochemical pActivity 6.16
- GHSR (growth hormone secretagogue receptor): biochemical pActivity 4.89
- HRH1 (histamine receptor H1): biochemical pActivity 6.21
- HTR2A (5-hydroxytryptamine receptor 2A): cellular pActivity 5.8
- HTR2B (5-hydroxytryptamine receptor 2B): cellular pActivity 5.55
- KCNH2 (potassium voltage-gated channel subfamily H member 2): biochemical pActivity 7.8
- KMT2A (lysine methyltransferase 2A): biochemical pActivity 5.05
- LMNA (lamin A/C): biochemical pActivity 6.45
- MC3R (melanocortin 3 receptor): biochemical pActivity 4.77
- MEN1 (menin 1): biochemical pActivity 5.05
- MLNR (motilin receptor): biochemical pActivity 4.68
- NR1I2 (nuclear receptor subfamily 1 group I member 2): biochemical pActivity 4.8
- OPRD1 (opioid receptor delta 1): biochemical pActivity 4.85
- OPRK1 (opioid receptor kappa 1): biochemical pActivity 5.41
- PGR (progesterone receptor): biochemical pActivity 4.92
- SCN1A (sodium voltage-gated channel alpha subunit 1): biochemical pActivity 7.11
- SCN2A (sodium voltage-gated channel alpha subunit 2): biochemical pActivity 5.62
- SCN3A (sodium voltage-gated channel alpha subunit 3): biochemical pActivity 7.11
- SLC29A1 (solute carrier family 29 member 1 (Augustine blood group)): inhibitor; biochemical pActivity 6.68; cellular pActivity 5.92
- SLC6A2 (solute carrier family 6 member 2): biochemical pActivity 5.25
- SLC6A3 (solute carrier family 6 member 3): biochemical pActivity 6.3
- SLC6A4 (solute carrier family 6 member 4): biochemical pActivity 6.4
